# ZHX2 (zinc fingers and homeoboxes 2) (part 4 of 5)

Organism: Homo sapiens
Source: GTRD 20.06
Method: at least one ChIP-seq meta-cluster of the factor in the promoter, -1000 to +100 bp from the transcription start site

Bound genes, continued:
ENSG00000214330, CRYZL2P-SEC16B, ENSG00000248767, TAPT1-AS1, RTL8B, LMBRD2, MORF4L2, ENSG00000224916, AC139530.1, AC103952.1, PTPRD, ITFG2-AS1, MIR3667HG, ZNF14, MST1R, RLIM, LMX1B, DIP2B, SLF2, RPL29, DDHD1, ZNF333, TMEM171, RPP38, TMEM221,
SRFBP1, AC005696.1, ZNF70, DPM1, SORD, DELE1, C1RL-AS1, ABHD17A, SLC35F2, ENSG00000231544, LOC102724023, MMADHC, ZCRB1, MSANTD3, DUSP14, CRACR2A, EMC9, CMTR1, PPP1R13L, ZBTB44, AL392172.1, ZNF691-DT, BCAP29, TBC1D14, ENSG00000213999,
ZSCAN16, KCNQ1DN, SMG6, LINC02321, SC5D, NTAQ1, ENSG00000257800, CTBP1-AS, FBXO36, CELF5, TRAM1, AP001505.1, ENSG00000111850, AC009127.1, ANKRD24, ENSG00000278987, TMEM132D, EHD2, VPS13B, ENSG00000227702, ZNF37BP, TAMM41, ACSF3, TMEM79, LRRC45,
MGME1, BPGM, RAB15, CBLL1, RPS6KA5, AC233992.3, ACTL6B, JADE2, HOXA10, PIGL, SFTA1P, EPHX2, OR4G3P, ARMCX3, NOC3L, AGGF1, ACP2, ACTL8, MRFAP1, HMCN2, MIR181D, BCAN, KRT7, SHARPIN, ENSG00000256407,
CIAO1, SLC6A4, PDCD6IPP2, ENSG00000247317, SOX12, CLCN4, FBN2, ACSL3, CXADR, ENSG00000254536, AQP5, ENSG00000275103, TBC1D19, MIR4661, METAP1D, CLPTM1, C1RL, RARG, DENND6A, ZNF784, MAF1, RAB3IL1, ENSG00000213409, LINC02268, PRDM11,
TMEM120A, TRIM14, ENSG00000225760, SPAG9, TAGLN2, CDH13-AS2, PPTC7, PPAN, CFAP73, CCDC85C, RRS1, CD22, USP12, OSR2, YJU2B, ENSG00000251273, MYL6, FRG1, LGALS3BP, CEP83-DT, PRPS1, ENSG00000255136, PPP1R12C, NXNL2, AL031432.3,
AC127522.1, VPS33B, AC087501.3, HECW2-AS1, KCTD16, ENSG00000229647, KMT2B, AC009487.1, THOC1, SUPT6H, PKD2L2, SAP30BP-AS1, ENSG00000231881, SPOP, ZNF436-AS1, TRMT5, SNRNP70, ATP6V1E2, AC093503.1, TRBV12-2, AS3MT, CSK, TBL1X, IKZF4, RFNG,
CISD1, DHX32, UBN2, GTF3C5, AP5B1, RNFT2, SPATA7, DNAJA4-DT, STAT4, USP15, SLC4A4, FAM117A, SRRM2-AS1, SRP14-DT, AZIN1, TAB1, CHURC1, ENSG00000272677, ENKD1, ZNF702P, SORBS1, PDIA2, C8G, RBM39, ENSG00000272662,
AL133387.1, AUP1, S100A3, SLC39A7, AC011445.2, BTG3, ZNF335, AC006483.2, CENPK, NEDD4L, WAC, STAG2, KDM6B, ARV1, EIF5A, FAM222A-AS1, ETNK1-DT, EPRS1, CENPBD1P, MFNG, ZBED3, NFKB1, KICS2, ENSG00000256100, HDGF,
TMEM14A, MSI2, GOLGA1, KHDC4, PPHLN1, ZBTB37, GPLD1, FAM227B, CANX, HYKK, CD99P1, VN1R28P, LTBP2, DPY19L2P1, TSNAX, MAPK6, AL049780.2, CEROX1, LINC01366, TMLHE, AC015712.1, MED24, ENSG00000259467, FAM24B, ZCCHC7,
TM2D2, ZNF536, LINC02614, SFXN5, KAT2B, IDUA, PRDM16, AC008063.2, ENSG00000229106, MFF, LINC01692, TLE4, BFAR, ENSG00000176933, OIP5-AS1, SLC25A12, SLC27A5, ISOC2, STX1A, ZC3H12A, CPLX3, COQ10B, ARPC1A, LINC01134, GLTP,
ZNF37A, CRKL, CDC37L1, BRPF3, NXPH3, WDR12, ENSG00000277112, MT3, CNIH4, PKMYT1, FKBP15, TUBA3E, VKORC1, CXCL8, HTR5A, AC010319.3, RRAS, ENSG00000267280, ZBTB46, ZNF654, SLC2A3, AL031587.2, PDGFA, BTBD3, TMEM201,
SERTAD3, ENSG00000215158, ATP6V0E1, RYR1, CNBD2, TRIM3, EBI3, PIK3R3, CCDC9B, TAS1R1, MIR3166, NLRP12, BCR, NRP2, AC019131.1, METTL9, MIR378D2HG, CFAP221, AC092590.1, RNF130, NPEPPSP1, ANKRD37, STIM2, TGFBR3L, CAPZA2,
SNORD27, SSB, UBXN1, XNDC1N, LSM11, LOC101928295, ETV4, SSR3, NAALADL2, PROCA1, ENSG00000255254, BBOF1, WASHC3, SLC15A2, TTC12-DT, ABRAXAS2, ZFX-AS1, C22orf46P, RTTN, FOXQ1, ENSG00000242960, PLEKHM1P1, ENSG00000254610, EXOSC3, H3C9P,
ENSG00000254860, STIM1, NOPCHAP1, ENSG00000280023, GRPEL1, CTU1, PRR5-ARHGAP8, ENSG00000258653, EYA3, XRN2, EXOC3, CLU, RAB17-DT, AL359636.1, LRP12, MAFA, DNAH11, AC022154.1, FOXM1, TMEM243, CSRNP3, ZNF516-AS1, NPM1, PALMD, AP006287.2,
ATP2B1, TRIQK, ENSG00000176043, RNU4-38P, PCBP2, ENSG00000269054, PCNX4, ANKS1B, AP000894.4, GATA6-AS1, ENSG00000237276, FAN1, RPL23, TSPAN6, RAMAC, POLE3, P4HA1, INO80C, FBXL15, GPR162, WTAP, TAF1B, SH3BP2, TUFT1, KCNJ6,
NPL, NR4A3, LINC02742, FEM1C, MGST3, ACBD5, CBX2, AC008805.2, RN7SL446P, FHIT, DNAI3, TTLL3, NDUFB10, U2SURP, ENSG00000271099, CFAP74, KIFC1, CSTF1, NCOA5, CCDC71L, KCTD2, S100A10, RIPK2, LNC-LBCS, ENSG00000219682,
MIR22HG, EEF1A1P23, F11-AS1, SINHCAF, RSRP1, GPHRB, THUMPD3-AS1, CCDC112, ENSG00000219159, TNRC6B, ZUP1, NTF3, UBE2E3, RASAL3, ENSG00000227766, NELFE, TSR1, CDC25B, TMEM177, ZSCAN23, NIPA1, SRSF8, NUCLEOLIN, CASP4, ENSG00000279407,
PRPF38B, SNORA14B, HNRNPA2B1, MIR3613, WDR88, P2RY6, MVD, EFEMP2, BCL2, AADAT, TOMM34, RPUSD2, DACT3-AS1, AC092295.1, TMEM263, GCAWKR, TPRN, DDX39B, RNF216, MIR548AW, METTL2B, SSR4, CUL5, PLEKHA5, JMY,
LINC02985, ARHGEF40, SUGT1P4-STRA6LP-CCDC180, ENSG00000268434, MIR34AHG, TMEM164, TRIM32, ZHX1-C8orf76, NID2, MED6, COQ3, F2RL2, THSD7A, DCTN4, KPNA6, HSD17B1, C1D, AC019257.2, ENSG00000267827, TMEM231, YWHAZ, SOX10, ATP6V1A, NREP, NMRAL1,
RPE, C1orf35, ENSG00000267676, PCCA, RNU4ATAC, ENSG00000230618, LBHD2, USPL1, ENSG00000270024, MAPKAPK2, NBR1, USP20, TMEM35B, VASH2, ENSG00000228512, CIMIP5, THNSL2, AC233280.1, ELP3, KATNIP, AC106782.5, ANKMY2, NFYB, USP2, DGUOK,
FILIP1L, STEAP4, HMBS, GUSBP5, MAP4K4, ATF6-DT, RPS2P32, GNAI3, EIF4EBP2, GSN, RN7SL444P, MCPH1, COA6, SLC34A2, HACD2, MPP1, NXT1, USP3-AS1, SLC5A2, ENSG00000223797, ANKH, KCNH6, CGREF1, SPC25, KIF3C,
VXN, ZFP69B, SVIP, ENSG00000215486, H2AC21, VAPB, MAPRE1, FBXW2, SEPTIN2, WWTR1, HPS4, POFUT1, CLXN, DCBLD2, ZNF337-AS1, HSPB9, RPL7AP74, ANK3, PLEC, BSG, ENSG00000226048, ATL3, PSMC5, TUBB3, ZBTB44-DT,
ENSG00000230910, PARK7, ATP8B1, SUPT4H1, NRG2, ZNF26, APLP2, BCAR3, SECISBP2L, NABP2, RRAGA, ENSG00000233806, PTPRF, SNHG17, BBS7, RNA5SP358, DECR2, TBC1D22A, STYX, SLC9A1, SMDT1, FGD6, PDPR2P, CRYM, ZNF133,
AC012485.1, ENSG00000256950, KLLN, KIAA1328, SLC37A3, PBX3, POLE, AL161640.1, MEFV, ELOVL7, KRT17, TMEM117, IWS1, SMARCA2, TPI1, CHD6, ENSG00000273272, RPP38-DT, FDX2, RBM3, GPR39, ITGB1BP1, MYBL1, TARDBP, GLIS2-AS1,
LYPLA1, NANP, STXBP5-AS1, TXLNA, SP4, ZNF862, ADRM1, FIRRM, VPS13A, MED8, CLUH, SHTN1, LRRC28, C14orf119, H1-2, CENPQ, PRR29, RAB8A, ENSG00000254732, AAK1, GMFG, CHAD, ATP6V1C1, KMT2E, CFAP65-AS1,
PIK3C2B, AZI2, TIMM50, TIPIN, RNA5SP359, CLCN2, AK1, ENSG00000279988, ANXA8L1, SCN9A, GPATCH8, EEF1E1, HADHA, KLHDC1, PRSS41, ZNF281, Metazoa_SRP, SNORD114-24, HES4, CPSF2, TIMM17A, CAV1, SZRD1, LINC01775, UMAD1,
MRPL9, PRIM1, UBE2D3, AC092067.1, ENSG00000235944, HSD17B1-AS1, MRPL1, NEURL2, ENSG00000236269, AGBL4, IFT43, PRTG, ROM1, MYL12A, ANAPC11, IFT70A, ENSG00000205464, METTL16, AC010336.3, ENSG00000225585, PPIAP68, PENK, EVPLL, ATE1, PTPDC1,
ENSG00000271253, MZT1, TRIM47, ENSG00000202360, GRIK2, SH3BP5L, CORO7, USP42, ENSG00000239392, IFT56, ENSG00000270673, CYB5R3, AC010327.5, TMX4, NAA38, ARPIN-AP3S2, TFPT, KRABD2, C3orf62, ENSG00000258376, DENND3, RNF113B, ENSG00000271361, RNF4, EXTL2,
BAK1, ETS1-AS1, LINC01619, ENSG00000272921, ENSG00000242908, MICU2, MIR3180-4, CHRNA3, SLC38A9, ADAR, SEMA4G, HMMR, ENSG00000274547, SNX18, ENSG00000258790, DDX54, DRC10, E4F1, NFU1, VWA1, C11orf24, CPTP, CCDC97, ENSG00000183514, NAA40,
PYCARD, TCERG1L, AC002094.4, RWDD4, FMO5, ELP4, DNTTIP1, CFAP58, RAP1GAP, FAM156A, NT5C, IFT172, ENSG00000280211, ENSG00000203709, CACHD1, CDK18, ABCC3, TUT7, LGMN, PTRH2, ENSG00000278013, FAM13C, PTPA, H3P1, PARP9,
TMED7, ENSG00000246889, MKLN1-AS, PLPP1, SNAP29, ENSG00000258404, APP, DCXR-DT, ANKRD10, SLC25A46, UCK2, YIPF1, LINC02766, AC022167.2, Z94721.1, ENSG00000228144, TMEM68, ACSM1, RAPGEF6, TRMT61A, ZBTB35, MALSU1, CAMTA2, RPL35, AC121761.2,
HTD2, ENSG00000242147, RASL12, CRTC3, TRPM7, AL138995.1, PECR, AMMECR1L, SYS1-DBNDD2, AC245014.3, AC010336.1, PIANP, KLHL35, RESF1, ELOVL2, ENSG00000254635, COX7B, CPSF6, MIR4757, UBA6-DT, RGS7, SF3B5, INCENP, AC026401.2, SNHG15,
CYCS, CARNS1, ENSG00000238755, AL158835.2, TRMT44, ENSG00000273721, DPF1, DCTD, VAC14, EIF4E1B, MIR4519, TPK1, TNFAIP2, ENSG00000227110, ENSG00000227799, ENSG00000224988, MAP2K4P1, RAD54B, H2BC12, CARS1, FAM86FP, LGALS2, ACTR6, ERFE, NPPB,
AP4E1, ENSG00000203761, MTMR9LP, LOC105374971, USP53, GSDMD, TCEANC2, EXOC4, METTL14, STX8, RPL26, ROCK1P1, ENSG00000256742, ENSG00000197943, NBPF1, HMG20B, MARCHF2, HIPK1-AS1, LIX1L-AS1, MAP3K6, THAP10, NPAT, PLVAP, CDK11B, ATF7IP,
RXFP3, CUEDC1, CNN1, WTIP, RBM8A, RGP1, PLPPR3, ABITRAM, CDC5L, ENSG00000263620, ABHD14A-ACY1, PITPNM1, MIR34B, PDIA3, ARF4, SSNA1, XPOTP1, SUZ12, NECAB3, RIOK1, CCDC91, POLDIP2, FN1, RNU6-117P, INSL6,
RTN2, BRD7, TMEM161B, RNF2, HAUS5, MCM9, AC073263.2, PAX5, APTR, RRP1B, CCAR1, ENSG00000244879, ACTR3, WNT11, CFAP298, NPIPB2, AC022098.4, SLC33A1, AC079313.2, SAMD4B, ENSG00000225238, ZNF2, SNRPE, TLN2, NFATC1,
SEMA4A, ZNF251, ZNF232-AS1, SLC27A3, COPA, ETAA1, TSPEAR-AS1, PLEKHF2, STIMATE-MUSTN1, MAP1S, AL139099.4, ENSG00000253720, ZFP69, ENSG00000232104, CEP57L1, YJEFN3, ADORA2A, SCNN1D, TTC39A, NOX5, SLC38A7, PALS1, CPT1A, THSD4, ZC3H4,
PRC1, STAC, ENSG00000188223, ENSG00000251670, MEMO1, PBDC1, GABARAP, LOC100287148, ILF3-DT, ENSG00000259404, ENSG00000272438, IZUMO1, GSKIP, KANK4, TCF7L2, AP001178.1, NAA50P2, ACSL4, PAQR4, RNU12, SLC35F1, PPCDC, ZNF793-AS1, ZBTB6, FIP1L1,
ENSG00000270499, ENSG00000253630, ZNF329, LINC02535, PRDX5, PALD1, SSR1, LINC02800, MAGEA12, UPF3B, CCDC144CP, STOML2, CXXC5, MIA3, STAC2, MRPL12, GAREM2, ENSG00000223473, ZBTB11, RHBDF1, GSX1, ENSG00000176124, NPEPPS, STARD6, ZRANB2,
PLK4, PRKD3-DT, ENSG00000274949, ZNF285, DIAPH1-AS1, LINC00937, ZNF501, ZKSCAN2, GRK6, TNPO1, AC026191.1, CHRNE, STARD5, TSKU-AS1, ACBD4, PPP1R3F, ARHGAP19-SLIT1, MTSS2, ENSG00000254348, TNPO3, THAP7, SEMA4D, PGAP3, ZNF524, PFKFB3-AS1,
PPP4R3B, ZNF365, RBBP7, RABEP2, AL160004.1, AC022113.1, ENSG00000179101, DDX49, ACY3, RAB36, SNRNP40, TSKU, TSPYL2, DPM3, APLN, TPRA1, ARFIP1, MRPL49, SH2D2A, ANKUB1, ZNF451, TAF4B, SLC10A4, MIR449C, UXT-AS1,
RAB20, ZNF875, SAP30, TOR3A, ZNF706, ZCCHC14, TTC28-AS1, PRORP, CDK3, MIR4259, MARCHF7, COPS2, PRPF38A, ASB1, RPS6KA1, LINC00607, MTUS1, ETNK1, ACOT2, USH1G, RMDN3, ENSG00000269107, HAR1B, PRRC1, TRIM17,
GFM2, CYB5D1, HECTD2, ENSG00000246100, SETX, FLJ38576, TASP1, ZNF746, ZNF71, IQCK, EMX1, EML2, CCDC12, CFAP61, ZNF668, PEX39, KLC4, ENSG00000214455, VWA5B2, RNA5SP283, CSAG4, GABPA, P2RX2, AFF4-DT, TRAJ7,
UBOX5, FOXF1, MGAT3, EMC10, FOXA1, KRTAP2-3, SCX, LRRC41, ATP6V0A2, ANKRD13C-DT, ENSG00000263063, NBEAL1, MRPL16, EIF4A1, DLEU2, MRPL20-AS1, YLPM1, HIVEP2, DNAAF4, LY6H, COL12A1, CEP120, AKT1, EFR3B, HEY2,
RB1, PRMT9, MPP3, ENSG00000237308, ENSG00000228998, PTPN21, FBXO42, MCFD2, MCM2, RPGR, LINC01392, DCAF12, MICOS10-DT, BAZ2B, YOD1, AC021087.4, FUBP3, DDX5, HCRTR1, ENSG00000227014, C16orf46, TMEM87A, UBE2F-SCLY, IL18, EMC1,
PIWIL1, ENSG00000259753, ENSG00000224040, SPHK2, PAAF1, SRRM5, CFAP99, PARP2, ENSG00000158747, MTARC2, SLC44A1, ABI3, NME3, HID1, TOMM40L, MIGA1, NSUN6, LOC124900256, FAM91A1, IDH3A, LINC02288, PET100, ENSG00000261215, WARS1, ENSG00000227036,
AL390866.1, PVT1, LIPT2-AS1, ANKRD33BP1, HAVCR2, SEC61A1, USP33, MIR4479, ENSG00000248092, ZNF675, SNX27, SELENOOLP, EFHC1, B3GALNT2, MYO1C, ENSG00000269646, PTK2B, KDM2B, SLC35F3, PCOLCE, UBAC2-AS1, NHP2, HPCA, AGAP1, KCTD3,
ADAT2, FBXO28, ZNF551, ATP5MF, AP1M1, PITX2, ZNF687-AS1, GPNMB, LPAR1, CLIC4, AC092944.1, BRI3BP, TBX4, ZBTB25, TYMS, ENSG00000279446, NPTN, DLX2-DT, RPF1, LINC01128, CYRIA, ZNF557, RPL37A-DT, ENSG00000253320, NOM1,
BAG6, CFAP68, APOL3, DYNLRB1, PMVK, ZNF138, DHX34, ENSG00000213612, KIAA0232, ENSG00000273189, ENSG00000214132, EPHX3, IPO9-AS1, AL034428.1, TTLL12, AC010504.1, PGBD4, ELP6, STING1, FBXO46, EFTUD2, GPATCH2, NT5DC3, NPR2, ARRDC1,
CACTIN, ENSG00000259215, HELQ, YBX3, NQO2-AS1, LINC01399, ZBTB48, BRAF, TGFBRAP1, LSM5, HCFC1R1, CLN3, LOC124901619, NAPRT, GFI1B, LRP5, ENSG00000259827, AL590822.1, MTRES1, UBR5, CHEK2, ENSG00000255159, ENSG00000277460, DAXX, RN7SL32P,
VPS33B-DT, DKC1, PRUNE1, PRDM15, PHLDB3, ENSG00000250622, ATXN7, DGLUCY, FRA10AC1, WFDC3, ENSG00000225806, AP000347.2, ZFPL1, VMP1, AC137630.3, ZNF217, ENSG00000259917, GLI4, GNB1L, FLJ13224, MAGED2, SIVA1, ENSG00000228624, VMA22, NUDT13,
AL121761.1, HMOX1, ISY1-RAB43, TMCO6, EXTL3-AS1, ANAPC7, DTNA, URAHP, NRN1, SYVN1, DRG1, ENSG00000248503, CTTNBP2NL, FBXO33, FDXR, GLUD1P3, USP45, AC084125.1, C2orf69, HIP1, SCML2, SLU7, ZNF207, CLDN7, AL031665.2,
COXFA4, PRR23B, RRP12, UBXN7, IFT81, RPL8, KLHL7, TNFAIP1, TRIP11, RAVER2, CCDC88C, TTC14-DT, AFTPH, NECAP2, HAUS4, SYNCRIP, ENSG00000228737, EBAG9, TOGARAM1, SASS6, ALOX12B, OTOP2, SLC12A2, PLOD3, EZR,
DHRS4-AS1, L3MBTL2, RPN2, MIR219A2HG, SLC35A2, TMEM91, MARCHF3, COQ2, AP001189.5, ISG20, ERVH48-1, TXNDC9, THAP12, MYSM1, SDHAF2, PGAP2, RNU6-1, TAF1A-AS1, CDKN1A, YIPF2, ENSG00000279259, CRYBB2P1, HADH, ENSG00000272663, AC126763.1,
ENSG00000252211, SCN4B, SUB1, MAN1B1-DT, BORCS7, AMZ1, NUFIP1, CIC, CHST3, ENSG00000279048, ENSG00000171570, PIK3C3, ENSG00000228262, CARM1, IFITM3, RAP1B, UBIAD1, AC005785.1, ZNF540, EIF2B5, RAB10, NCEH1, GLP2R, MEIOB, TRAF4,
ENSG00000257512, ENSG00000213069, NAXD, PHLDA2, MSH5-SAPCD1, DYNLL2, LYSET, C9orf78, TMEM115, LZIC, COA1, RPS12, LOC100128093, CCR5AS, AL161645.1, HDAC9, FAM89A, MRPS30-DT, ARMC2, DCAF11, CAMKV, AC100793.2, AGPAT3, RPL27, THY1,
BSN-DT, CHDH, TMEM225B, AC005912.2, GPR176-DT, GPAA1, CNOT4, IFI16, CLN5, ENSG00000228791, MIR1302-3, TRIM27, ZC3H3, MCM10, ATF7-NPFF, SPTB, FAM20C, APCDD1L, MAP6D1, HAPSTR2, RFX4, ENSG00000187653, SETDB2, MYDGF, ENSG00000257767,
FLG-AS1, TVP23C, ENSG00000259010, C9orf72, DNAJB9, ADCK2, SDHAP3, ZNF414, SNORD114-28, AC022364.1, AREL1, ICE1, INCA1, SLC68A1, CSAD, XRN1, SNX14, UBAP2L, BRD10, PUS7, ATP1B3, RBPJL, SQLE, ENSG00000196085, GLI2,
ENSG00000278050, PDXDC2P-NPIPB14P, MRPL11, BTG2-DT, AC080129.1, ZDHHC6, TIA1, MICALL1, NUSAP1, AL133396.2, HSD17B11, ARRDC2, ENSG00000255121, ENSG00000236591, GRAMD1A, NR2C1, FAAH, SERBP1, GNPAT, ENSG00000233872, ENSG00000214369, SNX4, ENSG00000224671, SLC19A2, PIP4P1,
MYBPC2, ENSG00000187534, CLCC1, C5orf47, COX5A, CNNM4, ANO6, BCAT2, ENSG00000238018, MIR584, ENSG00000228242, FARSA, AL135905.1, MORN1, LINC02846, ENSG00000267533, MTMR3, CEP78, ANKRD40, MIR5094, ENSG00000282413, NCAPH, SLC31A1, DNAJB6, SLC8A1,
ELN-AS1, IL7, TMPRSS13, ZDHHC22, AL109811.4, GCNT1, RNY1P10, AC243571.2, ETFRF1, PDLIM7, ENSG00000259899, SIPA1L2, ENSG00000259319, CENPA, TUBGCP2, ARHGEF2, OAZ3, SNAP25, AL008635.1, AC034102.3, ENSG00000230866, DPY19L4, RC3H1, KCNIP2, AC121338.2,
AC103925.1, PBLD, RIBC2, AL390860.1, EEF1A2, AP001160.2, JAK3, AC121757.1, ZNF808, NUDCD3, UGP2, CSNK1D, TMEM9B, ARRB2, NCBP1, ATXN2L, KCTD15, CENPE, TMEM41B, FBXO21, NAGPA, SNRNP200, RAD52, TP53BP2, LFNG,
ENSG00000269153, EHD3, LINC03013, PACRG, CHIT1, PARM1, SPINT2, MTHFR, LAD1, GLIPR1, ENSG00000226200, UBE2Q1, PARP10, PLAC8, MDGA1, ENSG00000244560, TSPAN10, CHILL1, MAPKAPK5, RAE1, MORN5, PRICKLE1, AL161785.3, PLEKHO1, IDH1-AS1,
DBT, KIF23, B4GALT1, PLS3, BET1, ECD, SMTN, ENSG00000280326, RELB, COPG1, IPO8, SPAG4, ENOPH1, ENSG00000267436, ACOXL, CWF19L1, ZNF490, COQ9, UBE2V1P4, PRKCQ-AS1, ADGRL4, TMX3, TRMT112, GPC1, GLMN,
ELMOD2, MPZL3, NDUFA9, DNAAF3, ENSG00000232480, MRRF, COA7, SLC14A2, ATF7, EVA1A, CCDC192, ENSG00000274259, B4GALT5, BRD8, GYS1, CHTOP, FASTKD1, SCAF1, NOL7, ZNF609, ANKRD36, ENSG00000204055, VAX2, ZDHHC21, ZCWPW2,
ATPSCKMT, MGRN1, DYM, COL24A1, ZNF267, PIK3R4, EME2, RAPGEF5, SPRYD4, TMEM14B, ENSG00000218586, ENSG00000229204, CCT6A, ZNF839, LARP1B, PTK6, USP25, B4GALNT1, VGF, LAMA5-AS1, NAA20, DYRK2, APEX1, AFF4, AL360012.1,
LMNB1-DT, UTP6, WWC3, DYNC2I2, PPP2CB, TMEM52, ZDHHC8, ZNF623, UBE2Z, PLEKHB1, ENSG00000231369, ENSG00000225511, AGBL5, LINC00466, MKRN2, TMEM168, ACAD8, IFT80, CNOT8, ENO1-AS1, ENSG00000226822, PFN1, CAB39, SLC25A25, LINC00886,
ZNF229, AC027702.1, FAM161B, STX18, MRPL27, CCDC51, INPP1, PIF1, PLCL2, ENSG00000239969, WDR11, STK17B, ESD, AL449266.1, UBE2W, KRABD5, HK1, NAA60, NUP153, LINGO1, LOC105377134, RAD23A, WDR53, KBTBD11-OT1, FAHD2B,
PFAS, AMZ2P1, MHENCR, S100A2, SLC15A4, KRAS, MAP3K9, ATAD5, TENT5B, AC010333.3, XPO4, SLC35H1, CATSPERQ, TPP1, ITGAE, THAP7-AS1, CHIC1, CELF1, LRRC73, TTBK2, RNF43, ABHD17C, HCG25, AC084346.1, ZBTB38,
RPL28, SLC16A6, PNRC2, WDR3, ENSG00000235021, PSMD11, ADAM19, ZBTB21, ENSG00000271779, EEF1AKMT3, PRORSD1P, SLFN5, PDCD4, AL138762.1, PPARD, VCPIP1, NACA2, SNRNP35, MYL6B-AS1, PIBF1, NXF1, DPYSL5, PRLR, AC068025.1, CNOT11,
REXO5, AC068234.3, TMTC2, SAR1B, CDC50B, ARHGEF17-AS1, MIR3187, PEPD, ENSG00000224897, TDRD9, ZNF550, CA5BP1, ENSG00000283143, RTL6, SNX3, COX19, TRIP13, CYP26B1, METTL2A, REL-DT, KLK10, ENSG00000230695, COPE, CD81-AS1, DPCD,
LOC124905258, AL139286.2, DPH7, CEP20, SRBD1, AKR1B1, UBFD1, SUCLA2-AS1, ENSG00000267552, PAIP1, ENSG00000260308, RCN3, SNHG12, KIAA0930, POLR3A, ENSG00000272822, ARHGEF16, LOC124900217, STX10, NOTCH2, ENSG00000239985, COG6, ENSG00000245156, AP3B1, AHCYL1,
RBBP8, ENSG00000133961, CYP46A1, TACR1, RPL11, BIRC2, ENSG00000224321, HSF2, DOK1, SVOP, SCGN, ULK4, C3orf85, SDCBP2-AS1, ENSG00000229666, CHP1, CCT6P1, LINC00662, EDIL3-DT, TMEM59, DLAT, GARNL3, ADAM33, AC105935.1, AMFR,
SERP2, UCN2, STRN, YBX2, HCCS-DT, MED16, TOPBP1, ALG9, AKAP2, CLASRP, ENSG00000283635, ZNF382, ZNF528-AS1, DNAAF8, COX7C, CDK9, ADCY9, AC097065.2, SLC25A28, ANKRD13B, ENSG00000240338, DMRT1, ENSG00000230212, ERBIN, ENSG00000234688,
KLHL22, PEX10, MIR2114, C9orf163, MAGOHB, HOXC13, ENSG00000230140, CTSZ, AC091564.5, LINC02569, ALG5, TMCO1, RNF152, SLC39A3, BCL7C, MLH1, ITK, NSUN5, ENSG00000257065, CCNK, PPP1R11, TNRC6A, AC008622.2, GPR3, GZF1,
SMCO4, DAGLA, AC128709.1, ENSG00000225039, NOL12, DCUN1D2, AL352984.1, LAMB2, PRPF4, C12orf60, ZNF491, MARVELD1, LOC100129422, LOC107984948, GTF2B, TSPAN14, ZNF79, CAPRIN1, TTC19, HDIP1, ENSG00000249819, HSPA4, RNU6-951P, ABHD12, MID1IP1,
TMEM42, USP54, ALKBH4, ENSG00000271680, CA4, AC007950.2, PDXDC1, RIT1, TRAPPC6A, ENSG00000255198, PITPNC1, CCDC187, CGNL1, POLR2L, OXSR1, SRI, EVX1-AS, COL16A1, HNRNPUL1, CENPX, CDH24, LSM8, TOMM5, ALG3, APBB3,
QRICH2, TMCC1-DT, NDUFS5, KDM4A, BCL2L2-PABPN1, SLC36A1, DDX23, ENSG00000169093, LINC01638, ADNP, ENSG00000255958, PHC3, SPRED2, ENSG00000213438, ZNF516, ENSG00000269388, ENSG00000224669, SPIN3, TXNL4A, SLC22A15, RNF145, TMEM223, SMARCA5, TDRD7, ENSG00000267121,
SLC66A2, NRP1, PSAT1, PSMF1, ENSG00000229273, ENSG00000214812, SOCS7, TMEM18-DT, SEPTIN8, NKTR, RPS15, COL14A1, S1PR2, PARP8, ARF6, AC007637.1, CLEC4OP, HIPK1, ZNF580, MYO9B, GRB10, CDK13, TMEM11-DT, BDP1, AMBRA1,
MIR4634, HCFC2, RFC5, SCAANT1, CYB5D2, RNU1-38P, ZMYM1, PUM2, ETV6, ENSG00000251151, ZMAT2, PSMB7, BIRC6, DDX52, SPRY2, SLTM, XAB2, STUB1, AP000769.2, CWC27, ENSG00000263585, TEDC2, POLR2D, ADGRE3, SNORD84,
WASL, ZPR1, BCL10, ARL6, AC078846.1, LINC03033, TLX3, AC060766.4, MIR378A, ENSG00000188002, DCAF5, SORBS3, SSC4D, LOHAN2, SNORD114-21, FNDC5, HNRNPF, ZNF562, PKN2, METTL3, WDR74, HRAS, KCNH3, ENSG00000106540, RPGRIP1,
RNF103, RAB27A, ARHGEF28, LRRC8B, WFS1, AC092143.2, MBD2, POLR3G, CTB-30L5.1, NIPAL3, CHMP1B, GATAD2B, THSD1, AC116025.2, FABP5P3, POLR1B, ZNF561-AS1, CIMAP2, SNRK, SAMD4A, MCAT, PFDN5, PXMP4, OXLD1, FAM110A,
ZNF778, KAT14, ENSG00000256377, CFAP54, VGLL3, FITM2, EGR4, PYURF, CNN3, ENSG00000221990, DOLPP1, PROX1, ENSG00000246334, CCER1, UFC1, MTCH1, CTNS, DIABLO, C1orf74, RN7SL346P, DLX6, ZSCAN26, PIGH, FAUP4, SFT2D3,
AC021549.1, KDM3A, NDUFV1, SLC17A9, SMPD4BP, FRG1HP, KDM5D, MRPL44, LL0XNC01-250H12.3, CPE, UBA1, ZNF304, CLEC2L, LOC101928796, AC243585.2, TMPRSS9, TRIM59, TSG101, AC024267.6, LOC105370047, SCHIP1, TNRC6C, PPP1R14B, AC079336.1, PIGO,
SULT4A1, ABR, PHOSPHO2, GPR161, FAM217B, GSK3B-DT, RB1CC1, ENSG00000235159, USP38, SLC25A48, EXOC3L1, RPL41, METTL1, ULK2, DALRD3, LUZP1, LOC101927839, ING5, FOCAD, ZNF586, TGFBI, ENSG00000259380, ENSG00000259717, MIR4428, SLC35E3,
MYCBP2, ENSG00000261045, LINC03011, ACSL1, USP36, SKIL, NDUFAF8, FLYWCH1, HR, RANBP9, EMC1-AS1, ACLY, CCNT2, HTRA2, FASTKD4, PRMT5-DT, CAMLG, KPNB1, BANF1, ENSG00000228350, HOMER1, ADAMTS1, AC027031.2, UBE2D1, BCKDK,
IQSEC1, INPP5F, UBP1, ZSCAN22, ENSG00000230756, CFLAR-AS1, RASSF7, NFATC2, LINC03143, MKLN1, SHB, NOC2L, SPSB3, LINC00973, SPINK13, CCNH, ENSG00000226964, LIN7B, SKP1, ENSG00000278200, PCLAF, S100A16, FLJ30679, SLC6A8, WASL-DT,
TEF, IGLV1-51, LAMC1, TTC33, RN7SKP175, ENSG00000260233, TRAK2, CPT1C, FPGS, ZNF781, H3C13, TPTE, SERHL, STAU1, ADCY1, FAM221B, TRAPPC11, DCTN6, CPNE1, G6PD, CHAF1B, HHIP, AL591222.1, ADGRL1, GAN,
NUTM1, MIR199A1, NBN, ENSG00000120341, CDH22, ENSG00000255236, CCDC42, RAB38, VPS35, SNORD54, L3MBTL4, AC074050.2, ARPP19, SIKE1, SLC23A1, SYTL3, PTH2R, CREG1, ENSG00000260572, AIG1, ZNHIT6, DTWD2, SLC16A5, AP3S1, TMTC4,
NDUFB4, RTEL1, TAF11, ELOVL6, LOC105374308, NDUFA12, ENSG00000235617, BBS7-DT, LENG8, ACTR1A, SPDL1, STK33, ZNF747, ENSG00000279865, MPLKIP, SERPINA3, MIR1276, APPL2, C1orf21, M1AP, ZFAND3-DT, ENSG00000255234, NECAP1, MCCC1, NPRL3,
POU2F1, CAPN2, LINC01511, RAD9B, CEP112, WDR59, MATR3, NME6, CTC1, FAM32A, ZRSR2, CARF, PRKAA1, AF124730.1, EDRF1-DT, THAP1, MAP3K2, GLI1, WRNIP1, CCM2, ENSG00000249540, LOC105369167, UNC13D, C5orf63, ENSG00000260498,
ZNF264, TMEM44, CCN2, THG1L, MAST1, KCTD1, NAV2, REXO4, TM9SF2, TRIM8, RAB33B-AS1, GAK, SLC39A6, KANSL1-AS1, ARIH2, PPM1K-DT, GDF7, FBXL8, POTEC, LINC02130, FAT2, CHMP7, LRRC8C-DT, LRRC71, RASD2,
RHCE, ENSG00000256248, CPD, FAM185A, SDE2, AC022146.2, AL357673.2, ZNF736, IQCC, CHM, ENSG00000260669, GIT1, MB21D2, AC133919.1, CISD2, ZNF626, TSHR, C2CD2L, PPP6R3, ZMYND12, MOK, NINL, ENSG00000264589, HMGB3P22, H2AC12,
SLC43A2, XPO6, METTL13, PEX1, CDKN2AIP, GET1, GPHN, ENSG00000238123, ENSG00000271991, ENSG00000280087, BTBD8, UTS2B, ATAD2, PGLS-DT, NEPRO-AS1, CPSF3, C17orf75, VDR, ENSG00000231304, SLC30A5, POLR1F, ENSG00000225880, CAMK2G, HSPA8, PFDN4,
STAG1, AC015726.2, ZDHHC18, SNHG1, SP8, CSNK1A1, USP28, MGAT2, E2F8, MTX2, FDXACB1, SNF8, RHEX, EIF2AK3-DT, NAALADL1, SLC7A4, TBXAS1, MIR6815, BKGD, ENSG00000263212, LYRM1, SLC4A11, RBM19, LOC124902453, ZNF92,
TMEM230, BABAM2, ZBED5-AS1, SEPTIN7-DT, OCIAD1, ENSG00000258446, PPP4R3A, LCOR, KMT5C, LINC02028, ENSG00000228430, ENSG00000236420, ZBTB22, ENSG00000260944, XYLT2, RAD51C, SUGT1P4-STRA6LP, PRKACG, MB, PPA1, GALE, DIPK1A, RRP7BP, TOB1, SEMA4C,
PDPR, NR4A1, HMGN4, DYNC1LI2-DT, NUCB1-AS1, CCDC90B, TNFRSF10A-DT, SON, ENSG00000225138, CLASP2, SLC33A2, ENSG00000177173, CATSPER2P1, ARHGAP29, OTUD1, RNF149, UQCRH, AC124283.1, ASB9, DHX16, ZNF142, SF3B3, CENPB, AKR1B10, SNX25,
RHOBTB2-AS1, B3GALT6, WRAP73, FYTTD1, AC012615.1, AL691403.2, ZNF391, PIGBOS1, PCMTD1, ADD2, LDB2, LOC105371083, AACS, ZBTB9, AC015795.1, MBLAC1, DHX35, SOX30, JSRP1, BRCA1, REX1BD, ENTPD5, ZNF688, RNU4-2, SOX1-OT,
TRBV13, AC098828.2, HYOU1, WDR18, DUSP3, MACF1, AC087521.3, RNA5SP425, ENSG00000260282, CHCT1, CCDC107, DMXL1, PSMB1, ENSG00000233491, NOXO1, LOC105370921, MMP23B, AC083880.1, PDE7A, ENSG00000220412, ENSG00000197744, SPECC1-DT, VSTM2A, CRELD2, CCDC167,
LRCH4, FOLR1, BCAS2, THOC7, BCKDHA, NUDC, SLC38A2, KLHL24, NKX6-1, NR0B1, PUM3, HEATR1, FNDC11, OTX1, UFL1, MRPL45, LINC01115, SCAMP5, RBMXL1, SLC51B, GUF1, EIF3A, DIP2C-AS1, ENSG00000255439, ENSG00000280331,
DECR1, SLC39A14, WNT4, IDI1, DR1, MT1F, SCML1, CCN1, ARF5, ENSG00000268163, POC1B-GALNT4, ZBTB11-AS1, MIR3661, AGK, RERE, WDR24, CLGN, PPM1L, ENSG00000255585, AURKA, AC084036.1, NSG1, TOMM20, ZNF816, BMPR1A,
CENPH, ATP23, ITPKC, AC004917.1, C3orf38, SMCR5, ENSG00000266441, HK2, NUMA1, RSAD1, PRUNE2, QPCTL, ENSG00000253819, SMG1P1, VBP1, ITGB3, CENATAC, CNKSR2, NOP16, ADSS2, POLR2J3-UPK3BL2, USP21, TFF1, PSIP1, PIN1-DT,
SECTM1, PRIM2, AL645608.7, LPAR6, CEBPG, MIR3646, ENSG00000225727, LPIN2, SHPRH, SLX4IP, MAML3, SLC67A1, AC099508.1, NDUFAF5, MFAP2, MRPS18A, ENGASE, ZP3, LEMD3, NRAV, ARL1, PAX9, RN7SKP2, ACRBP, TBC1D15,
SPAG5, H1-0, RNA5SP21, MCM6, VPS37D, TTC14, HSPBP1, EIF3B, MSH5, AC016738.1, ENSG00000213228, TMEM69, ZZZ3, CAMK1D, AL592430.2, PPIH, CFAP52, MRPS26, FPGT, RRP8, PHYH, TPGS1, RINT1, TFEB, SHOC2,
PAM16, ZBTB39, ENSG00000180867, ENSG00000258542, AL136172.1, SNORD55, BEAN1, C2orf69P1, TESC, NFIL3, KLRC1, SH2D6, RETREG2, NHERF1, CNDP2, CIDECP1, TCF24, SLC18A2, ZBTB20, KIF3B, SNRPD3, PARN, DTX2, AC254629.1, EXOG,
USP9X, MELTF, PRRG2, ZNF227, AC010761.5, AL645608.1, SNRPB, NUP54, ENSG00000229766, NKD1, AP4M1, ENSG00000256774, VTRNA2-1, CD164L2, AC108752.1, PARP1, ATXN2, HNRNPD, SOCS2, ICMT-DT, ENSG00000280129, FAM171B, PRCC, TUBE1, ARPC2,
IL1RAP, ZNF775, EID1, NME7, ASPSCR1, QPCT, NHS, ERH, ALPK2, RABGGTB, LAMTOR5, DNAAF5, KMT5A, KRABD3, LOC284788, RSPH1-DT, RPL13P5, RNVU1-19, USF3, U2SURP-AS1, SGSM2, DXO, YWHAQ, MIR1225, ZNF395,
MRPL58, LOC124906209, USP18, AXIN2, BTC, DRC4, AC025580.3, ASPDH, PRELID2, EML6, ENSG00000240761, AL512625.2, ARID1B, ENSG00000236677, AC004771.4, ENSG00000253882, ENSG00000272772, ISL2, CALR, SLC52A2, SH3BP5, RNPC3, SUGT1P3, GPX4, AL589843.1,
ALMS1, TOR1B, ENSG00000103200, MEMO1P4, AL683887.1, UBQLN2, SESTD1, RRS1-DT, SIGLEC15, AP2S1, H4C4, STAT6, PIERCE2, BHLHE41, FECH, SYT6, TIMM10B, TMEM222, PLAU, FAM199X, CMBL, POLR1H, ENSG00000263017, RBM33-DT, HEXA-AS1,
SDCCAG8, ENSG00000280362, PRKRIP1, PCGF1, CPSF1, PRH1-PRR4, PHIP, AC016257.1, CLPB, LYPLAL1, PRKN, MTFR1L, PDZK1IP1, PIGM, AP005137.2, RPS8, MAP1LC3B, HNRNPDL, RNU6-107P, EIF2A, EN2, WDR48, WDR33, ARL2-SNX15, LINC01781,
ZNF268, PSTPIP2, ENSG00000232022, BMS1P4, DMRTB1, FFAR4, LEO1, CASD1, GABRE, LINC01483, NFIX, TUBA3FP, RILP, CARD19, AC008937.1, XPO7, SNHG21, PDGFRA, RAB3GAP1, SNORD63B, MDH1B, APLF, PINX1, ENSG00000283208, TSTD3
